Organism: Homo sapiens
Source: HGNC gene groups

UDP glucuronosyltransferases (32):
UGT1A, UGT1A1, UGT1A10, UGT1A11P, UGT1A12P, UGT1A13P, UGT1A2P, UGT1A3, UGT1A4, UGT1A5, UGT1A6, UGT1A7, UGT1A8, UGT1A9, UGT2A1, UGT2A2, UGT2A3, UGT2B10, UGT2B11, UGT2B15, UGT2B17, UGT2B24P, UGT2B25P, UGT2B26P, UGT2B27P,
UGT2B28, UGT2B29P, UGT2B4, UGT2B7, UGT3A1, UGT3A2, UGT8

Beta-1,3-glucuronyltransferases (3):
B3GAT1, B3GAT2, B3GAT3

Beta (17):
B4GALNT2 CHSY1 CHPF2 B4GALT1 B4GALT7 CSGALNACT2 B4GALNT4 B4GALT3 CHSY3 B4GALT5 B4GALT6 B4GALT2 CSGALNACT1 B4GALNT1 B4GALT4 CHPF B4GALNT3

Beta (25):
- B3GALNT1 (beta-1,3-N-acetylgalactosaminyltransferase 1 (Globoside blood group))
- B3GALNT2 (beta-1,3-N-acetylgalactosaminyltransferase 2)
- B3GALT1 (beta-1,3-galactosyltransferase 1)
- B3GALT2 (beta-1,3-galactosyltransferase 2)
- B3GALT4 (beta-1,3-galactosyltransferase 4)
- B3GALT5 (beta-1,3-galactosyltransferase 5)
- B3GALT6 (beta-1,3-galactosyltransferase 6)
- B3GALT9 (beta-1,3-galactosyltransferase 9)
- B3GLCT (beta 3-glucosyltransferase)
- B3GNT2 (UDP-GlcNAc:betaGal beta-1,3-N-acetylglucosaminyltransferase 2)
- B3GNT3 (UDP-GlcNAc:betaGal beta-1,3-N-acetylglucosaminyltransferase 3)
- B3GNT4 (UDP-GlcNAc:betaGal beta-1,3-N-acetylglucosaminyltransferase 4)
- B3GNT5 (UDP-GlcNAc:betaGal beta-1,3-N-acetylglucosaminyltransferase 5)
- B3GNT6 (UDP-GlcNAc:betaGal beta-1,3-N-acetylglucosaminyltransferase 6)
- B3GNT7 (UDP-GlcNAc:betaGal beta-1,3-N-acetylglucosaminyltransferase 7)
- B3GNT8 (UDP-GlcNAc:betaGal beta-1,3-N-acetylglucosaminyltransferase 8)
- B3GNT9 (UDP-GlcNAc:betaGal beta-1,3-N-acetylglucosaminyltransferase 9)
- C1GALT1 (core 1 synthase, glycoprotein-N-acetylgalactosamine 3-beta-galactosyltransferase 1)
- CHPF (chondroitin polymerizing factor)
- CHPF2 (chondroitin polymerizing factor 2)
- CHSY1 (chondroitin sulfate synthase 1)
- CHSY3 (chondroitin sulfate synthase 3)
- LFNG (LFNG O-fucosylpeptide 3-beta-N-acetylglucosaminyltransferase)
- MFNG (MFNG O-fucosylpeptide 3-beta-N-acetylglucosaminyltransferase)
- RFNG (RFNG O-fucosylpeptide 3-beta-N-acetylglucosaminyltransferase)

Glycosyl transferases group 1 domain containing (9):
GYS2, ALG11, GYS1, ALG1, ALG2, PIGA, GLT1D1, ALG1L2, QTMAN

Glycosyltransferase family 2 (6):
- ALG5 (ALG5 dolichyl-phosphate beta-glucosyltransferase)
- DPM1 (dolichyl-phosphate mannosyltransferase subunit 1, catalytic)
- HAS1 (hyaluronan synthase 1)
- HAS2 (hyaluronan synthase 2)
- HAS3 (hyaluronan synthase 3)
- QTGAL (queuosine-tRNA galactosyltransferase)

Glycosyltransferase family 6 (4):
GBGT1, A3GALT2, ABO, GLT6D1

Dolichyl D-mannosyl phosphate dependent mannosyltransferases (9):
- ALG12 (ALG12 alpha-1,6-mannosyltransferase)
- ALG3 (ALG3 alpha-1,3- mannosyltransferase)
- ALG9 (ALG9 alpha-1,2-mannosyltransferase)
- PIGB (phosphatidylinositol glycan anchor biosynthesis class B)
- PIGM (phosphatidylinositol glycan anchor biosynthesis class M)
- PIGV (phosphatidylinositol glycan anchor biosynthesis class V)
- PIGZ (phosphatidylinositol glycan anchor biosynthesis class Z (Gwada blood group))
- POMT1 (protein O-mannosyltransferase 1)
- POMT2 (protein O-mannosyltransferase 2)

Exostosin glycosyltransferase family (5):
EXT1, EXT2, EXTL1, EXTL2, EXTL3

Polypeptide N-acetylgalactosaminyltransferases (20):
- GALNT7 (polypeptide N-acetylgalactosaminyltransferase 7)
- GALNT1 (polypeptide N-acetylgalactosaminyltransferase 1)
- GALNT9 (polypeptide N-acetylgalactosaminyltransferase 9)
- GALNT13 (polypeptide N-acetylgalactosaminyltransferase 13)
- GALNT3 (polypeptide N-acetylgalactosaminyltransferase 3)
- GALNT15 (polypeptide N-acetylgalactosaminyltransferase 15)
- GALNT10 (polypeptide N-acetylgalactosaminyltransferase 10)
- GALNT17 (polypeptide N-acetylgalactosaminyltransferase 17)
- GALNT8 (polypeptide N-acetylgalactosaminyltransferase 8)
- GALNTL5 (polypeptide N-acetylgalactosaminyltransferase like 5)
- GALNT2 (polypeptide N-acetylgalactosaminyltransferase 2)
- GALNT6 (polypeptide N-acetylgalactosaminyltransferase 6)
- GALNT11 (polypeptide N-acetylgalactosaminyltransferase 11)
- GALNT16 (polypeptide N-acetylgalactosaminyltransferase 16)
- GALNT12 (polypeptide N-acetylgalactosaminyltransferase 12)
- GALNT5 (polypeptide N-acetylgalactosaminyltransferase 5)
- GALNT18 (polypeptide N-acetylgalactosaminyltransferase 18)
- GALNT14 (polypeptide N-acetylgalactosaminyltransferase 14)
- GALNTL6 (polypeptide N-acetylgalactosaminyltransferase like 6)
- GALNT4 (polypeptide N-acetylgalactosaminyltransferase 4)

Fucosyltransferases (13):
FUT1 FUT2 FUT3 FUT4 FUT5 FUT6 FUT7 FUT8 FUT9 POFUT1 POFUT2 POFUT3 POFUT4

Mannosyl-glycoprotein N-acetylglucosaminyltransferases (11):
- MGAT4D (MGAT4 family member D)
- MGAT1 (alpha-1,3-mannosyl-glycoprotein 2-beta-N-acetylglucosaminyltransferase)
- MGAT4FP (MGAT4 family member F, pseudogene)
- MGAT4EP (MGAT4 family member E, pseudogene)
- MGAT5B (alpha-1,6-mannosylglycoprotein 6-beta-N-acetylglucosaminyltransferase B)
- MGAT2 (alpha-1,6-mannosyl-glycoprotein 2-beta-N-acetylglucosaminyltransferase)
- MGAT4B (alpha-1,3-mannosyl-glycoprotein 4-beta-N-acetylglucosaminyltransferase B)
- MGAT4A (alpha-1,3-mannosyl-glycoprotein 4-beta-N-acetylglucosaminyltransferase A)
- MGAT3 (beta-1,4-mannosyl-glycoprotein 4-beta-N-acetylglucosaminyltransferase)
- MGAT5 (alpha-1,6-mannosylglycoprotein 6-beta-N-acetylglucosaminyltransferase)
- MGAT4C (MGAT4 family member C)

Glycosyltransferase family 8 (10):
- GLT8D1 (glycosyltransferase 8 domain containing 1)
- GLT8D2 (glycosyltransferase 8 domain containing 2)
- GXYLT1 (glucoside xylosyltransferase 1)
- GXYLT2 (glucoside xylosyltransferase 2)
- GYG1 (glycogenin 1)
- GYG2 (glycogenin 2)
- LARGE1 (LARGE xylosyl- and glucuronyltransferase 1)
- LARGE2 (LARGE xylosyl- and glucuronyltransferase 2)
- RXYLT1 (ribitol xylosyltransferase 1)
- XXYLT1 (xyloside xylosyltransferase 1)

Glycogen phosphorylases (3):
PYGB, PYGL, PYGM

Sialyltransferases (20):
- ST3GAL4 (ST3 beta-galactoside alpha-2,3-sialyltransferase 4)
- ST8SIA2 (ST8 alpha-N-acetyl-neuraminide alpha-2,8-sialyltransferase 2)
- ST6GALNAC3 (ST6 N-acetylgalactosaminide alpha-2,6-sialyltransferase 3)
- ST6GALNAC2 (ST6 N-acetylgalactosaminide alpha-2,6-sialyltransferase 2)
- ST6GALNAC4 (ST6 N-acetylgalactosaminide alpha-2,6-sialyltransferase 4)
- ST8SIA6 (ST8 alpha-N-acetyl-neuraminide alpha-2,8-sialyltransferase 6)
- ST6GALNAC6 (ST6 N-acetylgalactosaminide alpha-2,6-sialyltransferase 6)
- ST8SIA3 (ST8 alpha-N-acetyl-neuraminide alpha-2,8-sialyltransferase 3)
- ST6GAL1 (ST6 beta-galactoside alpha-2,6-sialyltransferase 1)
- ST3GAL6 (ST3 beta-galactoside alpha-2,3-sialyltransferase 6)
- ST6GALNAC5 (ST6 N-acetylgalactosaminide alpha-2,6-sialyltransferase 5)
- ST8SIA4 (ST8 alpha-N-acetyl-neuraminide alpha-2,8-sialyltransferase 4)
- ST6GAL2 (ST6 beta-galactoside alpha-2,6-sialyltransferase 2)
- ST3GAL1 (ST3 beta-galactoside alpha-2,3-sialyltransferase 1)
- ST3GAL5 (ST3 beta-galactoside alpha-2,3-sialyltransferase 5)
- ST8SIA5 (ST8 alpha-N-acetyl-neuraminide alpha-2,8-sialyltransferase 5)
- ST6GALNAC1 (ST6 N-acetylgalactosaminide alpha-2,6-sialyltransferase 1)
- ST8SIA1 (ST8 alpha-N-acetyl-neuraminide alpha-2,8-sialyltransferase 1)
- ST3GAL3 (ST3 beta-galactoside alpha-2,3-sialyltransferase 3)
- ST3GAL2 (ST3 beta-galactoside alpha-2,3-sialyltransferase 2)

Collagen beta(1-O)galactosyltransferases (2):
- COLGALT1 (collagen beta(1-O)galactosyltransferase 1)
- COLGALT2 (collagen beta(1-O)galactosyltransferase 2)

UDP-glucose glycoprotein glucosyltransferases (2):
UGGT1, UGGT2

Glucosaminyl (N-acetyl) transferases/xylosyltransferases (7):
GCNT1, XYLT2, GCNT4, GCNT3, XYLT1, GCNT2, GCNT7

Alpha (2):
A4GALT A4GNT

Glycosyltransferase family 90 (3):
POGLUT1, POGLUT2, POGLUT3

STT3 oligosaccharyltransferase catalytic subunits (2):
- STT3A (STT3 oligosaccharyltransferase complex catalytic subunit A)
- STT3B (STT3 oligosaccharyltransferase complex catalytic subunit B)

O-linked N-acetylglucosaminyltransferases (4):
- POMGNT2 (protein O-linked mannose N-acetylglucosaminyltransferase 2 (beta 1,4-))
- EOGT (EGF domain specific O-linked N-acetylglucosamine transferase)
- OGT (O-linked N-acetylglucosamine (GlcNAc) transferase)
- POMGNT1 (protein O-linked mannose N-acetylglucosaminyltransferase 1 (beta 1,2-))

Alpha-1,3-glucosyltransferases (2):
ALG6, ALG8

Alpha-1,2-glucosyltransferases (2):
- ALG10 (ALG10 alpha-1,2-glucosyltransferase)
- ALG10B (ALG10 alpha-1,2-glucosyltransferase B)

UDP-N-acetylglucosaminyltransferase subunits (2):
ALG14 ALG13

UDP-glucose ceramide glucosyltransferases (1):
UGCG

Gene group: Glycosyltransferases
Enzymes that catalyze the transfer of glycosyl (sugar) residues to an acceptor, both during degradation (cosubstrates= water or inorganic phosphate) and during biosynthesis of polysaccharides, glycoproteins and glycolipids. In biosynthetic glycosyl transfers, the common activated monomeric sugar intermediate is a nucleoside diphosphate sugar.
Identifier: HGNC group 424
Child terms with annotated genes: UDP glucuronosyltransferases (UGT) (32); Beta-1,3-glucuronyltransferases (B3GAT) (3); Beta 4-glycosyltransferases (17); Beta 3-glycosyltransferases (25); Glycosyl transferases group 1 domain containing (9); Glycosyltransferase family 2 (6); Glycosyltransferase family 6 (4); Dolichyl D-mannosyl phosphate dependent mannosyltransferases (9); Exostosin glycosyltransferase family (EXT) (5); Polypeptide N-acetylgalactosaminyltransferases (GALNT) (20); Fucosyltransferases (FUT) (13); Mannosyl-glycoprotein N-acetylglucosaminyltransferases (MGAT) (11); Glycosyltransferase family 8 (10); Glycogen phosphorylases (PYG) (3); Sialyltransferases (20); Collagen beta(1-O)galactosyltransferases (COLGALT) (2); UDP-glucose glycoprotein glucosyltransferases (UGGT) (2); Glucosaminyl (N-acetyl) transferases/xylosyltransferases (GCNT, XYLT) (7); Alpha 1,4-glycosyltransferases (2); Glycosyltransferase family 90 (POGLUT) (3); STT3 oligosaccharyltransferase catalytic subunits (STT3) (2); O-linked N-acetylglucosaminyltransferases (4); Alpha-1,3-glucosyltransferases (2); Alpha-1,2-glucosyltransferases (ALG10) (2); UDP-N-acetylglucosaminyltransferase subunits (2); UDP-glucose ceramide glucosyltransferases (1)
